Organism: Homo sapiens
Source: DisGeNET, curated associations
Class: Neoplastic Process

Associated genes (163):
- TP53: score 0.37; CTD; 2 papers
- KRAS: score 0.36; CTD; 2 papers
- EGFR: score 0.34; CTD; 1 papers
- MET (MET proto-oncogene, receptor tyrosine kinase): score 0.34; CTD; 1 papers
- TP63: score 0.33; CTD; 1 papers
- ACTB: score 0.32; CTD; 1 papers
- BRCA1: score 0.31; CTD; 1 papers
- DES: score 0.31; CTD; 1 papers
- HRAS: score 0.31; CTD; 1 papers
- KRT5: score 0.31; CTD; 1 papers
- TGFB1: score 0.31; CTD; 1 papers
- ACTG1: score 0.30; CTD; 1 papers
- ACTN4: score 0.30; CTD; 1 papers
- ADCY5: score 0.30; CTD; 1 papers
- ALCAM: score 0.30; CTD; 1 papers
- ANXA1: score 0.30; CTD; 2 papers
- ANXA4: score 0.30; CTD; 1 papers
- AQP1: score 0.30; CTD; 1 papers
- RHOA: score 0.30; CTD; 1 papers
- ATP7B: score 0.30; CTD; 2 papers
- CCND1: score 0.30; CTD; 4 papers
- BCL2: score 0.30; CTD; 1 papers
- BCL2L1: score 0.30; CTD; 1 papers
- CAPZB: score 0.30; CTD; 1 papers
- KYAT1: score 0.30; CTD; 1 papers
- CCNH: score 0.30; CTD; 1 papers
- SCARB1: score 0.30; CTD; 1 papers
- CDC42: score 0.30; CTD; 1 papers
- CDH1: score 0.30; CTD; 3 papers
- CDK4: score 0.30; CTD; 2 papers
- CDS1: score 0.30; CTD; 1 papers
- CNN3: score 0.30; CTD; 1 papers
- COL5A1: score 0.30; CTD; 1 papers
- CSF2: score 0.30; CTD; 1 papers
- CSF3: score 0.30; CTD; 1 papers
- CSN2: score 0.30; CTD; 2 papers
- CSN3: score 0.30; CTD; 1 papers
- SLC25A10 (solute carrier family 25 member 10): score 0.30; CTD; 1 papers
- DBI: score 0.30; CTD; 1 papers
- DNMT1: score 0.30; CTD; 1 papers
- DNMT3B: score 0.30; CTD; 1 papers
- DUSP6: score 0.30; CTD; 1 papers
- TYMP: score 0.30; CTD; 2 papers
- S1PR1 (sphingosine-1-phosphate receptor 1): score 0.30; CTD; 1 papers
- EEF1A1: score 0.30; CTD; 1 papers
- EIF5A: score 0.30; CTD; 1 papers
- ENO1: score 0.30; CTD; 1 papers
- EPHX1: score 0.30; CTD; 1 papers
- ESR1: score 0.30; CTD; 2 papers
- ESR2: score 0.30; CTD; 1 papers
- FABP4 (fatty acid binding protein 4): score 0.30; CTD; 1 papers
- ACSL1: score 0.30; CTD; 1 papers
- EFEMP1: score 0.30; CTD; 1 papers
- FHIT: score 0.30; CTD; 1 papers
- FN1: score 0.30; CTD; 1 papers
- GATA3: score 0.30; CTD; 1 papers
- GATM: score 0.30; CTD; 1 papers
- GGT1: score 0.30; CTD; 1 papers
- GNAI2: score 0.30; CTD; 1 papers
- GSS: score 0.30; CTD; 1 papers
- GSTP1: score 0.30; CTD; 1 papers
- GSTT1: score 0.30; CTD; 1 papers
- HBA1: score 0.30; CTD; 1 papers
- HIF1A: score 0.30; CTD; 1 papers
- HNRNPA1: score 0.30; CTD; 1 papers
- ID3: score 0.30; CTD; 1 papers
- ID4: score 0.30; CTD; 1 papers
- IL6ST: score 0.30; CTD; 1 papers
- INSIG1: score 0.30; CTD; 1 papers
- STMN1: score 0.30; CTD; 1 papers
- LGALS7: score 0.30; CTD; 1 papers
- LPL (lipoprotein lipase): score 0.30; CTD; 1 papers
- EPCAM: score 0.30; CTD; 1 papers
- MDH2: score 0.30; CTD; 1 papers
- KITLG: score 0.30; CTD; 1 papers
- MGP: score 0.30; CTD; 2 papers
- MIF: score 0.30; CTD; 1 papers
- MT-CO1 (mitochondrially encoded cytochrome c oxidase I): score 0.30; CTD; 1 papers
- MYC: score 0.30; CTD; 1 papers
- NDN: score 0.30; CTD; 1 papers
- OXT: score 0.30; CTD; 1 papers
- PEBP1: score 0.30; CTD; 1 papers
- FURIN: score 0.30; CTD; 2 papers
- PDGFA: score 0.30; CTD; 2 papers
- PGAM1 (phosphoglycerate mutase 1): score 0.30; CTD; 1 papers
- PGR: score 0.30; CTD; 1 papers
- ABCB1: score 0.30; CTD; 1 papers
- PHB1: score 0.30; CTD; 1 papers
- PIK3R1: score 0.30; CTD; 1 papers
- PKM (pyruvate kinase M1/2): score 0.30; CTD; 1 papers
- PLAUR: score 0.30; CTD; 1 papers
- PPARA: score 0.30; CTD; 1 papers
- PRLR: score 0.30; CTD; 2 papers
- PSMA4: score 0.30; CTD; 1 papers
- PSME1: score 0.30; CTD; 1 papers
- PTBP1: score 0.30; CTD; 1 papers
- PTEN: score 0.30; CTD; 1 papers
- PTGS1: score 0.30; CTD; 1 papers
- PTGS2 (prostaglandin-endoperoxide synthase 2): score 0.30; CTD; 1 papers
- PTN: score 0.30; CTD; 1 papers
- RAN: score 0.30; CTD; 2 papers
- RASA1: score 0.30; CTD; 1 papers
- RASGRF2: score 0.30; CTD; 1 papers
- RB1: score 0.30; CTD; 1 papers
- RBP1: score 0.30; CTD; 1 papers
- RBP4: score 0.30; CTD; 1 papers
- RCN1: score 0.30; CTD; 1 papers
- RPL3 (ribosomal protein L3): score 0.30; CTD; 1 papers
- RPL6: score 0.30; CTD; 1 papers
- RPS14: score 0.30; CTD; 1 papers
- S100A6: score 0.30; CTD; 1 papers
- SCD: score 0.30; CTD; 2 papers
- SELENOP: score 0.30; CTD; 2 papers
- SRSF2: score 0.30; CTD; 1 papers
- SGK1: score 0.30; CTD; 1 papers
- SLC12A2: score 0.30; CTD; 1 papers
- SNCG (synuclein gamma): score 0.30; CTD; 1 papers
- SNRPD3: score 0.30; CTD; 1 papers
- SOD2: score 0.30; CTD; 2 papers
- SOX9: score 0.30; CTD; 1 papers
- STAT3: score 0.30; CTD; 1 papers
- STAT5A: score 0.30; CTD; 3 papers
- PRDX2: score 0.30; CTD; 1 papers
- TF: score 0.30; CTD; 2 papers
- TGFBR2: score 0.30; CTD; 1 papers
- THRSP: score 0.30; CTD; 1 papers
- TKT: score 0.30; CTD; 1 papers
- TLE4: score 0.30; CTD; 1 papers
- TLR4: score 0.30; CTD; 1 papers
- TPM3: score 0.30; CTD; 2 papers
- TRPS1: score 0.30; CTD; 1 papers
- TSHR: score 0.30; CTD; 1 papers
- UBE2I: score 0.30; CTD; 1 papers
- UCP2: score 0.30; CTD; 1 papers
- VHL: score 0.30; CTD; 1 papers
- EZR: score 0.30; CTD; 1 papers
- XDH: score 0.30; CTD; 1 papers
- YWHAZ: score 0.30; CTD; 1 papers
- CASK (calcium/calmodulin dependent serine protein kinase): score 0.30; CTD; 1 papers
- VAMP8: score 0.30; CTD; 1 papers
- URI1: score 0.30; CTD; 1 papers
- LIN7A: score 0.30; CTD; 1 papers
- TSC22D1: score 0.30; CTD; 1 papers
- MPZL1: score 0.30; CTD; 1 papers
- TP53I3: score 0.30; CTD; 1 papers
- GDA: score 0.30; CTD; 1 papers
- MRC2: score 0.30; CTD; 1 papers
- BASP1: score 0.30; CTD; 1 papers
- MERTK: score 0.30; CTD; 1 papers
- SPINT2: score 0.30; CTD; 1 papers
- PLK2: score 0.30; CTD; 1 papers
- CORO1A: score 0.30; CTD; 1 papers
- PADI4 (peptidyl arginine deiminase 4): score 0.30; CTD; 1 papers
- LY96: score 0.30; CTD; 1 papers
- NSMF: score 0.30; CTD; 1 papers
- G0S2: score 0.30; CTD; 1 papers
- ANGPTL4: score 0.30; CTD; 1 papers
- LSR: score 0.30; CTD; 2 papers
- ACKR3: score 0.30; CTD; 1 papers
- KRT71: score 0.30; CTD; 1 papers
- TMEM37: score 0.30; CTD; 1 papers
- TUBB2B: score 0.30; CTD; 1 papers
- GLYCAM1: score 0.30; CTD; 1 papers

Disease: Carcinoma, Spindle-Cell
UMLS: C0205697
